TE-671_cell
Homo sapiens, Enrichr library Jensen TISSUES

Set type: genes or proteins expressed in a tissue or cell type
Resource: http://tissues.jensenlab.org/

Genes (11):
MUSK, DDX42, MRM2, GSTT2B, KCNN3, RDM1, PTGDS, GSTT2, SLIRP, GNRH2, CHRNA4
